Set: FOXA2
Organism: Homo sapiens
Source: Harmonizome dataset ChEA Transcription Factor Targets
Set type: transcription factor
Association: target gene-transcription factor associations from low-throughput or high-throughput transcription factor functional studies
Measurement: association by data aggregation
forkhead box A2. This gene encodes a member of the forkhead class of DNA-binding proteins. These hepatocyte nuclear factors are transcriptional activators for liver-specific genes such as albumin and transthyretin, and they also interact with chromatin. Similar family members in mice have roles in the regulation of metabolism and in the differentiation of the pancreas and liver. This gene has been linked to sporadic cases of maturity-onset diabetes of the young. Transcript variants encoding different isoforms have been identified for this gene. [provided by RefSeq, Oct 2008] (NCBI Entrez Gene Database, 3170)
Link: http://www.ncbi.nlm.nih.gov/gene/3170

Genes (2935):
PLG SLC2A8 GREB1 INO80C HDAC1 CHPF MTRF1 NCOA4 NPY4R MRPL33 NEDD1 NHERF1 MYO18B COA3 RIF1 DENND4A PTPN11 KIFC3 SLC41A3 FBLN1 RXRA DLGAP4 SELENOP PTPN1 STK16
SMURF2 POLR3B EMC9 OSBP XRCC5 SYT2 SAE1 ARID3A SLC35C1 ZDHHC7 MGAT4A MTTP ALDH18A1 PPP1CB RND1 HAVCR1 HNRNPLL GAS2 UBR1 CDH23 CDKN1A TMEM135 RCSD1 DSP TRAPPC12
SCGN ARHGEF10L RANBP9 XBP1 RALGPS2 EBF3 ZFHX3 ZNF609 POLR3E ARL15 NCEH1 TP53INP2 TTI1 GAB1 RHOBTB3 PPARGC1A TTLL9 ELL CYP3A43 PLCE1 EBF4 PAX7 LRRC1 SEPHS2 ZBTB25
UBE2V1 AKAP9 C16orf89 PDZD8 SVIL CYTH3 UPF2 RGS7 MRPS18A GOT2 SYN3 NAALADL1 CFAP74 THUMPD3 GSN SUSD1 SLC2A4 CDC50A CDK15 CDC42EP2 EPHA1 CORO7 FAM149A POLB SLC35D4
MIA2 SIK2 TPRG1L GRAMD1A TANGO6 SRGAP1 BNC2 ZSCAN32 GSTO2 PPP4R1 PCF11 VPREB1 SNX30 TUBA1C ZNFX1 BIRC6 UBL7 CDH4 SLC25A26 INSIG2 CYP27A1 TUBGCP2 ROS1 TTC6 UPP2
PIP4K2A CHST12 BAHCC1 FBXO25 LOXL4 SAMD14 SPRING1 CRYGC POU2AF1 WWC2 MYO5C SCARB2 EIPR1 TMC5 FHAD1 TMEM140 PPP1R9A FILIP1L NUDT7 WDR46 ACSL3 USP33 TBCEL BNIP5 GZF1
CUEDC1 PLEKHA4 FARS2 GNAO1 ANKRD6 HTT GOLGA7B UQCC1 SOX13 MPL SGMS1 SP140L CCDC148 KTN1 MYOM3 VSNL1 GTF2H5 SMOC1 FIGN ELOF1 HDLBP HFM1 TRAP1 NTAQ1 CSTPP1
NFIA PNN GZMH ARFGEF2 HPD LRCH1 REL ING2 PANK1 ST7 G6PC3 IGF2BP3 SERPINA6 F2 CITED2 CRK ABAT MICU3 RBM17 AHDC1 GRK2 SPSB1 PITX2 ABCB1 RNF24
SLC2A9 AHSG UGT2A3 ENPP6 SGK3 SULT6B1 HOOK2 NECTIN2 WDR70 SLC10A1 ENTPD2 C9 RAB43 STK3 A1CF ARNT2 SNTA1 ZBTB2 MINPP1 CHD7 RNASEH2C NMS EDNRA ST6GALNAC2 TMCO4
NOX3 DIP2B DOCK7 PBLD APBB2 TRIM44 PIGK CCDC60 PJA2 KARS1 NOL4L CCDC57 HOMER2 ISM2 FGF1 GALNT10 ERC1 RHOBTB1 CCP110 C1orf198 PPP1R1A PGAP3 RAB7A SLC16A9 ZNF318
ULBP2 SEMA4G TBC1D14 NUDT18 CRYM THPO CSAD ATP6V0E1 IGDCC3 SYNE2 INSR SUPT4H1 IQCK ZMYND8 SLC44A1 ZFP36L2 ATG4C STEAP3 ASB1 FGFR2 SYNE1 AHCYL1 MAGI2 NAGPA EDARADD
ZNHIT2 MORN4 DDR1 TNS2 BTBD16 CDH15 SPINT1 MIR646HG KCNE3 NHERF2 FGD4 BMP7 DRC7 WWOX MAPT FOXP1 SLC22A2 VIL1 TOX DUSP13B AMBRA1 CPEB4 SLC22A1 BANK1 STAT6
SLC45A4 GRB2 FN1 BRCA1 CARMIL3 DNAJC12 ELP4 MYBPC1 CADM1 DCAF7 ZNF638 NRP1 GAPVD1 KHK ZNF700 KCND3 RAPGEF4 NINJ1 LRRC20 AK7 PLD1 NAALADL2 MAP4K5 ALPK2 CNNM1
MRTFA DCUN1D3 ARID4B UST INTS14 GPR108 HNMT TSPAN15 CARD16 ACOT7 SORT1 TTLL4 EPB41 CPS1 FRYL STX3 CHL1 SYT15 NPAS1 HAGH SMC3 HAPLN3 GALNTL6 SLC9A8 MLH3
SCARA5 ARHGAP15 GLUD1 YPEL4 MOCS2 TAF1D EIF2AK3 CHCHD10 NUP85 SPTLC3 PPM1H SMTN MARK4 PIGU ACY3 ESRP2 BIVM ZNF710 IPPK NAV2 PTPRK ZC3H4 LGR4 PCDH15 LLGL2
B3GALT4 CEACAM16 BTRC SLC22A11 ZFPM1 SPATA25 GANC CAB39 PRR23E INPP5F OPTN GARNL3 LRRC25 PROX1 PPP1R16B OSBPL10 KLHDC10 NSUN6 SNX6 ACKR2 PTAFR TXNIP WEE1 SNX27 SLIT3
CCDC93 STAG1 COG1 VIP VWA1 AURKB MAL2 MED27 ATPSCKMT SLC39A7 CLHC1 ZFP36 AIG1 BACH2 PGS1 PLXNB2 SAMD12 CELSR2 FN3K DOCK4 MUC17 LRRFIP1 CEP85L NLRC5 CDIP1
SLC43A1 SRSF4 PCED1B HIPK2 BOK OLA1 PAWR HNRNPF CRYL1 PHYH INPP1 PRKD1 PPFIBP1 AFAP1 PLD5 EPB41L4B ACOX1 IFT54 CD302 RBP4 ETV6 ERBB3 ITGB5 HOXD1 TNFAIP8
RSRC1 ABCA1 PLEKHB1 NIN EDN1 CEBPZ PAM16 XTBD1 ATP13A3 WDR1 RPL13A CBR3 MYO18A SQOR MAP2 TBC1D8 CSTL1 WIPF3 DUSP10 ESRRG ZCCHC24 FMNL2 TIMM13 ZNF250 FOXJ3
ANK3 ADD1 IDI1 SLX4IP ICOSLG REXO4 TBC1D1 COMP ABLIM1 GOLGB1 PRDX1 KLB PRPF6 COL9A1 NUDT19 FANCC ELOVL6 ABCB4 ARHGEF3 EPS15L1 GPSM2 CGA PAK2 DNAI1 RAB11FIP3
SF3A3 BPIFA3 VWA3B MRAS KIZ BORCS7 CMPK2 TNRC18 POLE3 MLXIPL MORC4 ASXL1 ZNF718 SLC7A7 B4GALT2 IGF1R EXOC6B SNED1 HIBADH OR5AU1 SLC44A2 MVB12B TTC39C TNFAIP3 KCNT2
TBC1D15 SPPL2A RAN CRISPLD2 H2BC11 HSD17B2 THSD4 PRDX3 GSDMB SGK2 CDKAL1 SLC38A2 TMEM59 MIMS2 STX5 FNDC7 RAP2A CCND1 HGC6.3 LMNA SLCO1A2 GPR157 DIXDC1 TRAK1 CNRIP1
STOX1 ITPA SLA2 RANGAP1 EXOSC2 CCDC43 CABLES1 FOXN3 ITGA11 RNGTT OVOL2 TBL1X DENND1A FGF9 ARFGEF3 CTNND2 CHPT1 KLHL23 PC ZDHHC8 TMEM87A STIM1 MOB3B CTNNA3 FAM53B
PPP6R3 SEL1L PNRC2 DOK6 NT5DC1 CACHD1 CPLX2 PSAP ALDH3A2 SNAP25 ZNF182 CASTOR3P CWC27 KPNA6 BCL9 TENM2 SAMD4A ZNF644 ODC1 VTI1A SLC25A36 UBASH3B PRKAR1B SNRNP40 FEZF1
RREB1 CAPRIN2 AMDHD2 ELF2 CNNM2 SLC16A5 NRSN1 TEAD1 UBC SMYD3 QDPR PIK3CA EPB41L1 NHLRC1 ABCF2 UAP1 ERN1 JADE3 SMC1A MMD MISP RGS10 IFIT1B L2HGDH OTUD7B
MFHAS1 PLEKHH2 CD44 MTMR14 LRCH3 GSAP RAB4A MIR1915HG UPB1 YIPF4 ZMAT5 UBALD2 RFX6 ADNP ELMO1 TTC9B PHC2 PRR4 STARD13 RFX2 KANK4 HSPG2 CALHM4 TUFT1 ITGB3
ACSS1 RIPOR2 PAH GNG7 RAC1 FBN3 APOLD1 PRKN CMKLR1 IFT46 ZC3H7A ASB13 EMP2 CD14 UCKL1 NMT2 KLF5 DNMT3B CLDN15 STAM MSMB TBX3 TGIF1 THYN1 FDFT1
GRIN2A CREB3L2 BDP1 STX10 DHX40 ECE1 SMCO4 CAP1 SNTB1 MARF1 RNF44 PAPOLA RNF213 FBXL18 SP5 AKIRIN1 BBX ZNF608 ATP8B2 SERPINA9 RGS12 ANP32A ABHD2 NXPE3 ROBO1
ANXA2 CBLN3 PRMT5 DUSP3 SH3PXD2B TRAF3 PROSER2 PDZD7 ALS2 RAB3C KDM3A CCL16 PAX5 SLC66A2 SPPL3 CDC14B FAM107B PTP4A1 GNL1 COL9A3 TNIK FRRS1 DRC10 KLHDC1 WNK4
P2RY14 SPOCK2 EMC1 CPEB3 PSME4 GNAQ NRL CFAP299 OSBPL6 NFE2L1 BCAR3 BLVRA DENND11 MORN5 DNAJB13 ECT2 PSME1 HEG1 INPP5B GPX2 CHST9 CNKSR3 RBM28 STOM CCDC86
PLEKHA6 SEMA7A PRKCE AGAP1 NHEJ1 CXCL17 CSPP1 S1PR2 OSBPL2 NFE2L2 CLEC10A HADHB STAB2 GGT1 UCP2 CENATAC PRKCZ KIF3B RAPGEF5 FGGY METTL9 GLTP FOXJ1 PPFIBP2 MYO1D
TFF3 PDSS1 KPNA2 ERCC6 TBCD NUAK2 TASP1 LAMB4 B3GALT1 NTN4 SLC20A2 HNF1B APMAP STAMBP SLC22A3 CEMIP SKA1 DEPTOR PTPRF TRIO IRS1 ACADSB SOX6 SRBD1 POR
TOP2A EXPH5 AUTS2 RBM39 PRKG1 ICAM4 SCAND3 MRTFB AFG3L2 DUSP16 DUS2 SMG1 ACOT6 CREB3L3 MICALL2 TRIM42 NDRG3 ITGA10 CPA1 PCGF5 NDE1 C4BPB CARHSP1 PLA2G2A ABTB3
CPN1 EFCAB3 FAM135B TET1 HK1 ENO1 HECTD1 TGOLN2 SLC25A21 ZNF141 PYGL EIF2B3 MTA3 CYFIP2 MAN2C1 YTHDC1 ATXN1 JAKMIP2 PPP6R2 PSMD1 RMI2 TRAM2 TLE3 PRDM16 DAAM2
RAPGEF3 PHLDA1 SETD5 HACD2 PTPRC ADAM21 MAFK CSMD2 ZNF440 PDE9A UBR5 XRN1 FLYWCH2 RARS2 DNAAF2 RIC1 H2BC5 DBNL SCN1B ME3 CIB4 CKAP2L HS6ST2 FAM171A1 FRMD3
TMEM131L NEDD4L COL18A1 RAB24 RNF144B TECTB TBC1D4 FAM177A1 BICRAL CCM2 CUL4A LGR6 CNNM3 TEFM IGFBP1 SLC16A3 TRAPPC9 ADSS1 AKAP1 CDCA2 NCOA6 CLPB NLK MIPOL1 PGM1
MYO5B SLC13A3 SCRN3 USP13 LRRC69 ACP1 PPP1R27 HS3ST3B1 PCMTD1 JPT2 MYO7A PRXL2C BMPR2 CREBZF CD36 BPHL MYPN PARP12 XXYLT1 SEZ6L ZFAND5 LCLAT1 PACS1 ARHGEF28 PDE5A
AKAP12 MED1 GLI3 KIF5B EPHB4 NDRG4 TEX30 VKORC1 TBC1D20 PYY KIF25 CPOX NEURL1 GRAMD4 MIXL1 VEZF1 ECHDC3 MYH14 CCDC150 LIMK2 SOWAHB HROB CALD1 ALCAM NPR3
POLE2 FRAS1 GFRA4 NIPSNAP1 ZDHHC15 SGCE PURG CDC6 PIGZ SLC44A4 KANK1 PLXNB1 DENND2B PDLIM1 SLC47A1 HS1BP3 EIF4E FCRLA ATF6 ARL4D CPQ PEDS1-UBE2V1 DPH5 SNX14 C14orf93
MAML2 FOXP4 SOX5 GSS IGF2BP1 ASAH2 ASAP3 TSNARE1 GAK SLC17A9 PACSIN2 CHEK2 SLC22A9 C11orf24 RILPL1 COL4A4 TNFRSF19 LURAP1L USP34 AFF1 GATM IL4R RPN2 SREK1 TCF12
EPHA2 KCNJ11 LINGO2 RPL7L1 HID1 ADCY5 AKT2 LRRK1 SORBS3 TTLL2 MAPK14 LIN28B CDAN1 DKK1 LRP1 VPS26C OSTN ARHGAP35 SYCP2L FABP1 MMAB TRIM33 SDR39U1 PHAF1 CSK
CHD9 DGAT2 DOP1B FNDC3B CACNA2D3 TNRC6A ASAP2 SRC IDH3B SCIMP PNKD ADGRL2 SDCBP2 ZBTB40 SFPQ SOBP TMEM164 SCNN1B ATL2 LRP5 SENP7 EVI5 WWC3 BCL2L10 VPS54
HPS4 ZC3H14 CACNA1H SCHIP1 FGR NAA38 ITPR1 NAPB DHX8 GSTO1 CTSB PI4KA NCOA3 TRAM1 WDFY1 ZMIZ1 SH3YL1 MPC1 CATSPERT SLC16A10 CHDH PARN ZNF148 ANG UBXN1
TEX14 AARS1 SPIRE2 ANKRD44 ITPRIPL2 SLCO2B1 ARHGEF18 CCNL2 MACROD1 ACSM1 BRD3 PTK2B RBPMS CRADD MYOF IL1RAPL1 GOLT1A TBC1D16 RHOH LGALS8 BCL11A MGMT CYP3A5 SZRD1 MINDY1
UGDH ACOT12 CYTH1 MPPED2 AHCY NEMP1 CR1 ALDH6A1 CIDEB FLNB CXXC5 DSCAML1 SEBOX PLAT IL15RA CHAC1 TMEM182 FOXA1 IRF9 TMEM175 CDK19 RIPK1 GYG1 CAMK1D SLC29A3
CA8 IQSEC1 SEMA6A AGPAT4 PLCD3 ITGA3 IQGAP1 EFNB1 ARHGAP1 ARHGEF1 ITPRID2 PLK1 FIP1L1 HS2ST1 CD3E TFPI SYDE2 GXYLT2 TXNDC12 HERPUD1 RIN2 KMT2E SLC24A3 SYNJ2 GNG4
RUFY1 ARRDC2 ID3 SCMH1 PCGF6 RERE CYP4F12 DHX16 ANKRD29 NUDT9 ECH1 CHMP4B RAB11FIP4 SH3PXD2A PIK3C2B WDR48 HSF2BP ACSF2 TSG101 PPFIA1 WDR37 SNX24 CNST CBFA2T3 FRAT1
SIRPG MEIS2 SLCO4A1 ADIPOR2 FCER1G BCL2L1 ABHD8 BBOX1 LIMA1 PLXNA2 SPATA2 ABCC4 VAV3 KDM4B METAP1D TOMM70 EGLN1 P2RY8 BCAS3 ISG20 CPD MAZ DHX58 GOLM1 MICU2
BRD2 SKP2 TLK1 OSBPL9 EDIL3 GATA6 SERPINA4 WBP1 NCOA2 TRIB3 AFDN PLXNA4 UBE4B PACSIN3 IL17RE ZC3H3 USP49 RAI1 MLLT3 SOCS5 JADE2 KDM2B BTBD8 BTN2A2 LDAH
HDAC11 SRP14 SORL1 ST3GAL1 EXOC6 PHACTR3 POLR2D ATF7 MEI1 ERGIC3 IRF2BP2 FRK JAML KATNIP ZDHHC14 BET1L PPP3CA CRIM1 EFL1 SLC67A2 ERI3 FLI1 NUDCD1 CNOT6L AGBL5
PARP4 NUAK1 MSH5 ACSL6 SDK1 RCC1 ALLC MET SLC6A11 KLF6 OSBPL1A MIEN1 FANK1 STARD10 LEPR TMEM45B MNX1 ARAP2 MEP1A NFATC3 TEX2 CAPN10 CREB3L1 LDHD PKM
TGM1 PPM1K PCIF1 COPE VAT1L ZBTB20 ST6GAL1 PPP1R1B SNAPC5 FCHO1 RALY WBP1L MYH6 LIPA KCNJ16 PARD3 CTSZ NDUFC2 CACNA1E DENND4B NFYA RAB3IL1 LDLRAD4 CCDC91 RPGR
NRP2 CRTAC1 STRIP1 SRSF6 RALA ANKH ILF3 NDST1 LRRC75A KIF3C CXADR SLC22A25 BAG6 SYT1 SLC66A3 AMD1 AP5S1 GPATCH1 ZNF282 PTPN4 NADK MAST4 KCNIP4 DAGLA PLCB1
AKAP13 BRD7 TACR1 ARSG WASL MECR SLC2A2 AXIN2 STRA13 NDUFS5 RTKN ADCY10 RBPJ C8B MYLK RBM23 MIPEP ZNF22-AS1 TNKS SULT2B1 SHB DIS3L2 FOXN4 MFNG CPB2
RFFL TRIM40 HSPA4 ATAD2 SUFU PSMA1 MED23 GLIS3 REEP4 DAPK3 AMBP FAM53A ADRA1D ARSB MANBA ZNF321P NUP133 TGFBI TOM1 ATRN PLLP DAPK1 PCK1 CTSH PER2
APOB RHBDL3 AP1G2 MIDEAS TOM1L1 PELI2 ZFAT CAPN13 CPNE5 GRIN3A RTL3 MRPS23 MAP3K4 ADAMTSL3 ABHD13 AGFG1 GSTP1 RALBP1 KCNQ1 MAMDC2 CYP4F3 KLC2 HSPA9 SOX12 AKR1D1
ABCD3 CBLL1 NAA30 MICU1 BRMS1 CEP135 GDF15 FUT8 PIK3IP1 IRF2BPL FOXA2 ANGPTL4 TEKT5 HK2 BPIFB2 ARHGAP12 FBLN7 RNASEH2B SULT1C4 CTIF PDE4DIP RNF125 RPL18A RIMS4 SRD5A2
JPH1 ANKRD54 HMGCR ETFB ANKS1A TMEM98 DSG4 COL5A2 EI24 UNC13D SPTBN1 ACOXL MB21D2 DLL1 WWTR1 SMAD4 NPAS3 PRRT1 CASKIN2 RNF7 CTDSP2 TRIB1 ALG14 LDLR IQGAP2
PSMF1 CCDC83 STXBP6 TNRC6B F7 DTNB TBXAS1 TSKU CEP68 LRMDA PNKP XRRA1 SLC35H1 LRP10 TTC7A KPNA3 LRRC42 BCOR VSTM4 RNF26 DYNC1LI1 LHPP SERPINA5 KCTD3 PTCHD4
POC1A XRCC4 LAMA3 RABGGTA CERS2 LUC7L3 CBX7 PROC ZSWIM5 C1QTNF3 ADNP2 SLC39A14 MAP4K4 KYAT1 NEBL SKI FRA10AC1 ACTN4 DUSP22 DEAF1 FCHO2 TGM2 ADCY7 FAM50B NEK2
JCHAIN RIGI WWP2 ZNF771 F5 TM9SF3 LSM4 USP31 EZH1 ANKRD39 LSAMP MYO1G ZC3H12A S100A13 ELK4 SERPINF1 BUB1B SACK1B TOX3 TLCD4 KCNB2 TAF12 HNRNPM LGALS14 TMEM51
CDS2 MLLT1 AJUBA TIA1 MYT1 UNC93A C5orf15 ATF7IP2 CXCL2 BICC1 DLGAP1 RCL1 SERPINA11 C2orf76 LRRC27 ZNF792 ADAMTS19 TEX56P KRTAP3-1 H2AC17 SLC22A23 MOV10L1 CLASRP KIF9 AFG2A
MAML3 SFXN4 RPRD1B BCAS4 MIR1-1HG PTCH1 SNRPN LYSET LRRC32 PECAM1 UGT2B10 TMEM123 CBFA2T2 JUP IL1RAPL2 HECTD4 LOC392145 CBX8 FOXP2 FAT3 VWA8 ADGRG7 VDAC1 HTR3B MICAL3
SLC26A5 GRK5 NPM2 C4orf17 H2BC13 DRG1 SESTD1 SQSTM1 EPN3 HCG27 FIBCD1 AKR1C2 JAG1 RNF103 RARA CMIP PLPP3 ZNF532 DCAF8 G6PC1 DHRSX DNM3 CPNE8 HSP90AA1 PLPPR1
TUBGCP6 ACP2 ZRANB3 NUDT13 ADK MYO10 CASZ1 PTPRN2 TASOR2 APOO MANSC1 NPEPL1 GMDS CFAP210 PIP5K1B STRBP EVL GORASP2 CNGB1 OSBP2 COCH DENND5B CEMIP2 PCTP MLIP
GRIFIN KREMEN1 TMCC1 TMEM127 RTN4RL2 C2 FGG RBKS SC5D ATP9A CPE PMM2 ABCC8 MRPS26 SNX25 GPR39 NOL10 CLSTN2 GATA4 HNF1A RAB30 EHBP1 ANO10 TMED9 IFRD2
CAMTA1 CDC25C GRAMD1B RBM26 E4F1 SNX16 RSL1D1 TIPARP RAD23B FBXL4 ZNRF3 ABCC1 ABCC11 TRIM26 TULP4 LYRM4 ARRB2 CLDN1 ANXA7 RPS6KA5 TFAP2E FOXK1 CHN2 SARS2 NDUFA6
CHRDL2 RAB37 INPP5J MRPL36 TSHZ2 DDI2 ATG7 KLRK1 DLG2 RNF43 FCHSD2 ANKRD1 ARHGEF26 BTN3A2 ARL3 TSC22D1 ITIH2 SSH2 XG SAMD8 PTPRD RBFOX2 RETREG1 STRN3 PSMA3
FEM1B ZNF585B ZFP30 DHCR24 NEDD9 TMEM105 ATP7B TOMM20L HDAC4 TJP1 CLPX HYCC2 SPRY1 ULK4 KRT39 GTF2E2 ING4 CLIC4 ACBD7 YBX1 TCF7L2 RGL1 TGFBR2 STAM2 ANKRD55
NR2F2 STARD7 CRY2 DNPH1 TGFBRAP1 ARHGAP26 PEAK3 RALGDS INPP4A CCDC40 UTRN ARID1A NDUFA11 CRCP ADD3 SLC5A10 RNF8 FHDC1 MESP1 GLIS1 SIAH2 ACSL5 LRP11 METAP1 HOOK1
SLC1A2 FETUB EIF4A1 MAN1A1 IL17REL FASN CRYBA2 SDC1 SANBR HPX VRK1 SAMHD1 PSTPIP2 PSMB7 HIF1A RRAS ZNF503 ARB2A NME7 TANK EXTL1 PPTC7 FGF19 QRSL1 ERBB4
DTD2 PDGFRL CORIN AASDH ENPP1 MTMR12 GBE1 BCL2 ZBTB14 CP ADAM2 MTG2 COMMD3 DEK TRIM24 CYP19A1 ATP6V0D1 MBNL2 BMPR1B ABHD12 SBDS KIF16B KIF13A SDC2 GTSF1L
KLF16 RRAGA CUX1 DEPDC1B CLIP1 DLC1 EMSY PEMT ATP2B1 MSI2 DIP2A PHACTR1 CFAP61 LRPPRC ADAMTS16 PSD3 RIN1 CTNNBL1 AHNAK CIITA RALGPS1 PLTP ITPKA TMEM37 XRN2
NID1 ARMC2 OVGP1 EEIG1 PDGFC CREBL2 DHRS4 TPCN1 UBE2E1 SRCAP CTSL LSR PPP1R14A STK24 DOCK5 STK38 MGAT5 SLC3A2 XYLT1 VAV2 TXN ABHD12B KCNH1 NF2 SCAP
PKDCC CCDC42 C4BPA ZNF217 SCFD2 DYNC1I2 TECPR2 MATN3 LRRC28 UVRAG PLXDC2 CLPTM1L FAM13C PSMB1 TYW1 COBLL1 ANAPC5 WDCP RMP64 MACROH2A2 AXIN1 CDC37L1 CCDC178 FAAP20 TCN1
MYBPC3 GNA13 OTOP1 CPT1A GABRR3 ZEB2 VPS13A FOCAD SACS ZSCAN31 LOXL2 CEBPB SIRT4 GFOD1 VPS35L OGFR PCCA PLCXD2 SLIT1 EPB41L2 MTCL1 C1orf159 ZNF121 MYH10 MAN2A1
KIAA1217 SLC17A2 COX17 LRRC8D CD109 GUCD1 IGFBP4 SFRP1 C17orf58 NRAP SERINC5 KCNH7 PLXDC1 USP7 MAPK9 STX18 RELN PDHX KATNAL2 LCP1 HOOK3 NALF1 PPP4R3B PSAT1 LITAF
PNPLA7 ERO1A NUGGC MYO1E NRCAM SPMIP4 PPARG CHST3 SERPINA1 NBPF10 UBE2D3 STIMATE P3H4 FADS3 CFAP126 CAPN11 JAKMIP1 ALDH3A1 GABPB1 PCNX1 TXNDC5 CD99 CPSF4L FER1L5 KDF1
FAM3B PTPN13 BMF KCTD7 RASSF10 UGGT1 NSUN4 CAPG SUPT3H NF1 SYBU CBX4 FST PDXDC1 TK2 AIMP1 SLC6A12 KAT6B CDKN2AIP WASF2 KDM1A DUSP6 BDH1 MTRFR TINAGL1
SMAP2 SCNN1A PPP2R1B INHBC SGPP1 ID1 AGTR1 BICRA NUPR1 UROC1 RFK PSMB2 LNX1 BPIFB4 PDE4D ESYT1 KLF3 PMF1 YPEL2 AOX1 ELL2 MERTK DCBLD1 SCRT2 PHF8
SRGAP3 ABCC3 PPP2R5A USP24 CAPN5 LTBP3 MACROD2 ATXN10 SPRED2 TNFSF8 GRK4 MREG CALML3 ABHD17B DPH6 TBX4 RRBP1 GTF3C2 UBAC1 TBCE SULT4A1 HNRNPUL1 BAAT HABP4 CDC27
TGFA CCDC152 DMGDH PLPP1 FBP1 FAXDC2 YLPM1 RTL8C SLC35B4 FRY VMP1 HEY2 ACSL1 AGPS SCGB2A2 BCR FBXL17 SPATA13 CNPY3 BRPF3 ZFAND2A FAF1 SUPT16H PHB1 SNX5
ITGA6 PRM3 MMP24 CCBE1 CFLAR NR6A1 ZNF3 GAB2 RASA1 FOXK2 FOXN2 FTH1 IL17RC PDCD2L IL6R PALLD TRPM8 RUFY3 SMAD3 CCSER2 TBC1D22A ANXA5 LPIN1 RALGAPA1 MAP2K5
DPP6 KRT7 CLDN14 ATP12A MYRIP SEC31A ALAS1 ST18 FAM184A DRC8 SUGCT MIER2 ZNF143 EFCAB11 ARHGAP18 MSH2 EYA2 MICAL2 ELOVL2 RPRD2 GOT1 SRARP KALRN MRPS10 FYN
FAM110B GANAB BCAS1 RFTN2 JAK1 INTS6 TM4SF1 BLTP3B POP7 TSPAN8 SENP5 CCDC12 URI1 PERP ELP1 CNOT12 MIX23 ABCC2 H4C8 SERINC3 GJA3 CAVIN1 KRT18 LY75 F10
BCO1 SFI1 MRPL1 CLU FTO CARNMT1 HLF NXN HBP1 HSD17B11 ANTXR1 NUBPL RNF139 SLC44A3 WSB2 CTDSP1 BFSP1 RRM2 CCDC142 SFXN2 WAC PRDM10 FBXO31 ABLIM2 KLF12
EIF2S2 THADA RGN LHX4 USP43 SPECC1L CDYL RBM20 LRBA RFTN1 RBM47 PON2 BNIP3 FAM169A PKIG ZNRF1 PRPSAP1 SECISBP2 KAT6A PANK2 DNAH3 POLN ITSN1 SLC8A1 IFT52
NCMAP KLF7 TRIM71 PGF LPP TPST1 IRAK2 MTHFS HTATSF1 ABCG5 CACNG4 HIVEP2 ATP8B1 ME2 MPHOSPH9 FZD5 RPS19 SH3TC1 TNS3 XPA HM13 NPC1 NMT1 MEOX1 MLN
PEAK1 VILL WASHC3 EZR GBF1 ODAD2 CWF19L2 DPF3 MUC5AC TAF2 OS9 BRCA2 DEFB124 TESC SUN1 LCMT1 STMN1 HES1 MAPKAP1 SYNPO SBF2 ZGPAT ERICH5 DISC1 CACNB4
PRIM1 ILRUN CDR2 KDM4C MCM9 MAP4K3 TMEM131 PWP1 PCSK6 CHI3L2 EPC2 IGFALS HACL1 SUCLG2 RASSF3 DSG2 MGME1 USF3 NINJ2 NRXN3 CTNND1 TRIM9 YTHDF1 NOTCH2NLA NSMCE1
PDIA3 CASP10 CFAP20 PDCD6IP TLE1 BACE1 S100A16 SRCIN1 FURIN KIAA0319L GDI2 TACC2 POLR2I HUNK MLLT10 TNNT2 MAPK10 DTX1 PPP2R5E CDK3 RBBP8NL PEPD ZNF334 TTLL5 SERPINE1
HPCAL1 CCDC102A HMGCS2 TDRD7 EXT1 RNF144A TET3 KCNMA1 SELENOO RUNX1 ERGIC1 UNC5B C21orf58 DTNBP1 MAP3K20 AKAP6 ZGLP1 ARHGAP5 TSGA10IP SRPK1 SPOCK3 PID1 CHST15 AK5 ERBB2
CAMK2G PREP ABT1 MFSD11 KIN ZNF552 SERTAD2 KLHL35 RAD18 FOXC1 CFAP43 CLASP1 KCTD1 HYDIN TMEM181 LARP1 PDK4 PLXNC1 TMEM258 ACACA ETV5 TMEM178A MED13L CORO1C MALSU1
RORA NAXD ASIP TF RBFOX1 TTBK1 THRA CASD1 AKT3 RAB5C AADACL4 VEGFB MVK NIPAL2 TSEN54 MTMR7 GRID2 SYTL3 RGS19 SCN9A SULF1 RAD21 HNF4A RUNX2 PTPN21
ZFYVE27 SLC4A5 NEK10 LMX1A BMERB1 SUSD6 MCL1 DDIT4 TMEM167B CIAO2A SLC25A12 PRPF18 PCOLCE2 USP18 USP53 RCAN1 RASSF4 ANPEP NKD1 UGT2B11 ZBTB17 ZBTB39 VPS13D MRGPRF PRG2
RRP8 MEF2D ADARB2 TLN2 DOK2 VPS13B LIFR NOD2 PLXND1 CCNE2 ACLY SLC22A7 RAB8B MRPL41 MEGF9 SPINK1 PPP2R2B HEXIM2 TEAD3 LYPD6B RAD51B ARID1B EDEM3 PGC SORBS1
AGO2 INO80 INPP4B ISM1 CDKL4 TMEM53 HMGCL PTK7 PALB2 VAC14 NCKAP5 SNRPB KCNK3 AFP BCL6 ABCC6 HMGN4 RCOR1 LPXN SLC38A3 A2M MYADM FERMT2 PRORP ERCC8
GCNT2 APOA1 MTHFD1L ARRB1 ADGRL3 ACAP3 LGR5 EARS2 NELL2 SCRIB CUL3 ECHDC1 MAD1L1 C3 TENT4B ZKSCAN3 CDC14A ANXA4 GNAI1 AK2 IFT172 NXPH2 SYNGR3 ACOT8 SLC25A13
MSL1 ATF2 OXR1 PDE1A SARS1 TM4SF19 MRPS28 AGPAT3 DMPK KIF1B DOCK6 CDK6 ASPSCR1 VAX2 DCC RPA3 ADCY4 SHROOM3 CDK5RAP1 CDC42BPG PIGL ZNF385B TAF3 NR1D2 NARF
SOX9 WAPL TPH2 MMP9 ENTPD1 GLO1 ABCG2 CDK5RAP2 RCBTB1 CDH2 CEP250 DLG1 COQ8A ZDHHC18 TMEM94 ZBTB48 ZNF181 SORBS2 NKPD1 CLEC16A IRF2 ST3GAL3 SMARCA1 ERI2 CSMD1
ESR1 CBLC DKK3 APOA4 GNA12 ALG11 PCBD2 GPC6 SMIM8 NGEF MYO3B USP25 LRRC3 APLP2 SH3RF1 RAP1GAP NFATC2 IMPA2 TMC7 RIN3 PPP4R2 UGT1A8 DGKE PPARD PDE8A
MOGAT1 ETS2 TSHZ1 DNTTIP1 ORAI1 NCAPD2 RB1CC1 FOXQ1 FBXO41 CNNM4 NR1D1 IGFBP7 RNF181 CPNE1 NPEPPS FBXW2 DYNLRB1 FGA TBX15 CD28 NRSN2 RBMS1 LCOR STK17B RAB10
TNIP2 CLK4 LIMD1 PCBP1 PITPNC1 METTL24 DUSP11 IER3 FNIP2 MYH9 CDC23 HIP1 IL1RAP PRIM2 ZC3HAV1 LEO1 ABCA5 UBAP2 CGNL1 SDR9C7 DHRS2 ZKSCAN1 PKD1L1 RNF32 MBP
PRR18 PDLIM5 FBXW7 HTRA2 SLC38A4 H4C12 KLHDC2 DAB1 FRMD4A AFF3 PTPRG H4C3 CSGALNACT1 MACC1 PTPRM LYZ ZC3H6 JPH2 MAB21L3 CHMP3 ZNF407 TK1 CELF2 PFKFB1 ZNF585A
GGA3 DGKI NFIX LARGE1 NTAN1 GOLGA1 TLX1NB SCAPER RAI14 SLC25A33 ATP8B4 RSF1 EXOC4 HECW1 ARID4A CHKA HELZ PRND CARF VPS37C NODAL MYH7B PTGDS TEP1 DHRS3
ZNF329 ASXL2 TYRO3 CTNNBIP1 TLDC2 SLC12A6 ZCCHC8 PTK2 MICA INTS1 SPNS3 TRAPPC13 TMPRSS3 PRKCA NBN TAF1B LNPEP CCN5 CYP4F11 GP9 OBSL1 SLC7A8 ATG4B ADGRV1 MAGI3
ITGA2 GGCX INTS3 EVA1A ARHGEF2 HSP90AB1 TUT1 C6orf89 OGA NUP93 TIMM23 PKD2L1 CCNB1IP1 ZC3H7B NR0B2 BORCS5 INPP5A LASP1 TRIM6-TRIM34 TNP2 LCORL NBR1 AOPEP AGPAT5 UQCC2
NOS1AP SH2D4A SLC23A2 SLX4 STX16 CCR6 ROCK2 NCOA5 TIGD2 TXLNG SMIM14 SRF ACER3 CCL20 GNAT1 UROS ADAM22 MBL2 USP39 VCAM1 IGF2R KIAA1958 EPS15 CYGB ADAP2
SFXN5 CMTM8 HLCS KIF5A SERP2 TNFRSF8 TBX2 SPAG9 TBC1D9 STAT1 PARD6B ELOVL5 MICOS10 FARP1 SLCO2A1 H3C7 ENPP2 CA14 PDSS2 LIG4 RPS6KA3 FSTL4 DCAF11 EEPD1 NMBR
LMF1 PXN SNX29 INHA FKBP6 MRPS2 NBPF1 DHX32 FGL1 SPATC1 GALNT13 CMC2 IL1R1 PIM1 DOT1L DIP2C RANBP3 CDH1 PMS1 DAD1 SOCS2 NBEA WNT3 PHACTR2 EFNA1
PLEKHM3 ZC3H18 XPR1 SBK1 HABP2 ARL5A APOH CCN2 UCP3 HSPA12B ULK1 THRAP3 CDH18 PRKCH R3HDM4 SIRT5 THBS4 SIX1 TBC1D5 SMG6 DNASE1L3 ARIH1 BAZ1A RIC8B ELAPOR1
CASP5 WDR20 PTPRU ADGRG6 SPG11 ACYP2 PIH1D1 COLEC11 ARID5B GTF2I DNMBP ARHGAP17 BRD9 ZSWIM8 RPH3AL MPZL3 CLDN3 DCDC2 USP48 APOA2 HIPK1 EPB41L5 ITPR2 ADGRG3 ANAPC1
PIK3CB KLHL5 ST6GALNAC1 MTIF3 MTUS1 ALDH5A1 SLC6A9 SPTBN2 DGLUCY ITM2C SLC16A12 TEF ZNF362 CA1 PELP1 TXLNA PHKB MYO1B STK4 RPGRIP1 DNAH9 FARP2 STRN CACNA2D2 MLPH
UNC5CL ALG9 FYB2 HPSE2 CUTC ACSL4 EML4 TANC1 TJP2 MCHR1 ANK2 NEK6 CAPZB FBXO17 SH3BP4 MRPL14 VPS8 SLC25A45 PIK3AP1 ZFAND3 RALGAPA2 SHROOM1 CSRP1 SERPINF2 PEX7
EAPP EEF2K MAT1A HAPSTR1 SDC4 TLE4 NAGLU TSGA10 FHIT ADCY1 TRNP1 LPIN2 NPNT LHFPL2 AP4S1 RABGAP1L CSF3R KCNC1 STX8 MPP3 PARD3B LRIG1 TACR3 ZNF507 EXOC7
GLI2 AMDHD1 CHD6 PRIMA1 ITGB6 MAST2 ATG2A S100P STIL ZNF490 SLC39A11 LIPC DIPK1A NELFCD IGFBP5 SHLD1 ERLIN1 GUCA1B CAPN2 B4GALT1 RCAN3 VNN3P POLR1D FGD2 PIGP
MR1 CERS6 DAAM1 CEP128 GAMT FAM114A1 JUNB PLEKHM2 TMEM263 DLG5 ETV4 GBP6 PTGDR2 BANF2 ATE1 ATP11A FGB SASH3 MGAT5B SNRNP35 RAPGEF1 RCN1 NSD3 CCDC102B PEX14
MACF1 DST ERICH1 TXNRD2 NKAP G2E3 LZIC IFT20 RAB23 TLE5
